Organism: Homo sapiens
Source: Enrichr library lncHUB lncRNA Co-Expression
Set type: genes whose expression correlates most with the named gene across public RNA-seq samples
Resource: https://amp.pharm.mssm.edu/lnchub/

Genes (100):
- ADGRL4 (adhesion G protein-coupled receptor L4)
- ADM (adrenomedullin)
- AFAP1L1 (actin filament associated protein 1 like 1)
- ANGPT2 (angiopoietin 2)
- ANGPTL4 (angiopoietin like 4)
- APOLD1 (apolipoprotein L domain containing 1)
- ARHGEF15 (Rho guanine nucleotide exchange factor 15)
- BCL6B (BCL6B transcription repressor)
- BGN (biglycan)
- CAVIN1 (caveolae associated protein 1)
- CAVIN3 (caveolae associated protein 3)
- CD70 (CD70 molecule)
- CD93 (CD93 molecule)
- CDH13 (cadherin 13)
- CDH5 (cadherin 5)
- CDK18 (cyclin dependent kinase 18)
- CHSY1 (chondroitin sulfate synthase 1)
- CLEC14A (C-type lectin domain containing 14A)
- CLEC18A (C-type lectin domain family 18 member A)
- CLEC18B (C-type lectin domain family 18 member B)
- CLEC18C (C-type lectin domain family 18 member C)
- COL23A1 (collagen type XXIII alpha 1 chain)
- COL4A1 (collagen type IV alpha 1 chain)
- COL4A2 (collagen type IV alpha 2 chain)
- COXFA4L2 (cytochrome c oxidase hypoxia associated subunit FA4L2)
- DIPK2B (divergent protein kinase domain 2B)
- DLL4 (delta like canonical Notch ligand 4)
- DYSF (dysferlin)
- ECSCR (endothelial cell surface expressed chemotaxis and apoptosis regulator)
- EGLN3 (egl-9 family hypoxia inducible factor 3)
- EHD2 (EH domain containing 2)
- ENG (endoglin)
- ENPEP (glutamyl aminopeptidase)
- ENPP3 (ectonucleotide pyrophosphatase/phosphodiesterase 3)
- ESM1 (endothelial cell specific molecule 1)
- ETS1 (ETS proto-oncogene 1, transcription factor)
- EXOC3L1 (exocyst complex component 3 like 1)
- EXOC3L2 (exocyst complex component 3 like 2)
- F2RL3 (F2R like thrombin or trypsin receptor 3)
- FBXO16 (F-box protein 16)
- FBXO17 (F-box protein 17)
- FLT1 (fms related receptor tyrosine kinase 1)
- FLT4 (fms related receptor tyrosine kinase 4)
- FOXC2 (forkhead box C2)
- FOXL1 (forkhead box L1)
- FOXS1 (forkhead box S1)
- GALNT14 (polypeptide N-acetylgalactosaminyltransferase 14)
- GLI1 (GLI family zinc finger 1)
- GPR4 (G protein-coupled receptor 4)
- GRB10 (growth factor receptor bound protein 10)
- HEYL (hes related family bHLH transcription factor with YRPW motif like)
- HILPDA (hypoxia inducible lipid droplet associated)
- HPCAL1 (hippocalcin like 1)
- IKBIP (IKBKB interacting protein)
- INSR (insulin receptor)
- ITPRIP (inositol 1,4,5-trisphosphate receptor interacting protein)
- KDR (kinase insert domain receptor)
- KRABD3 (KRAB domain containing 3)
- LDB2 (LIM domain binding 2)
- LDLRAD2 (low density lipoprotein receptor class A domain containing 2)
- LRRC32 (leucine rich repeat containing 32)
- NGF (nerve growth factor)
- NNMT (nicotinamide N-methyltransferase)
- NOTCH4 (notch receptor 4)
- NRIP2 (nuclear receptor interacting protein 2)
- NRP1 (neuropilin 1)
- OLFML2A (olfactomedin like 2A)
- PCDH12 (protocadherin 12)
- PDGFB (platelet derived growth factor subunit B)
- PDGFRB (platelet derived growth factor receptor beta)
- PEAR1 (platelet endothelial aggregation receptor 1)
- PECAM1 (platelet and endothelial cell adhesion molecule 1)
- PFKP (phosphofructokinase, platelet)
- PGF (placental growth factor)
- PLVAP (plasmalemma vesicle associated protein)
- POFUT4 (protein O-fucosyltransferase 4)
- PYGM (glycogen phosphorylase, muscle associated)
- RAB11FIP5 (RAB11 family interacting protein 5)
- ROBO4 (roundabout guidance receptor 4)
- SEMA5B (semaphorin 5B)
- SLC16A3 (solute carrier family 16 member 3)
- SLC6A13 (solute carrier family 6 member 13)
- SLC6A3 (solute carrier family 6 member 3)
- SNTG2 (syntrophin gamma 2)
- SPAAR (small regulatory polypeptide of amino acid response)
- SYDE1 (synapse defective Rho GTPase activating protein 1)
- SYNPO (synaptopodin)
- TAL2 (TAL bHLH transcription factor 2)
- TGFA (transforming growth factor alpha)
- TGFB1 (transforming growth factor beta 1)
- TIE1 (tyrosine kinase with immunoglobulin like and EGF like domains 1)
- TLL1 (tolloid like 1)
- TLR3 (toll like receptor 3)
- TM4SF18 (transmembrane 4 L six family member 18)
- TMEM204 (transmembrane protein 204)
- TNFAIP6 (TNF alpha induced protein 6)
- TNIP1 (TNFAIP3 interacting protein 1)
- TSPAN9 (tetraspanin 9)
- VWF (von Willebrand factor)
- ZNF395 (zinc finger protein 395)

Gene set: FOXC2-AS1
